# Host-virus interaction

Organism: Homo sapiens
Source: Human Protein Atlas

Genes (679):
ABCE1, ABI1, ABI2, ACBD3, ACE2, ACKR3, ACOT8, ACY3, AGO2, AGTR1, AHSA1, AKAP8L, AMBP, ANKRD17, ANO6, ANP32A, ANP32B, ANPEP, ANXA2, AP1G2, AP1M1, AP3M1, APLN, APLNR, APOA2,
APOBEC3C, APOBEC3F, APOBEC3G, APOE, ASGR1, ASGR2, ATF7, ATF7IP, ATG12, ATG5, ATP6V0C, ATP6V1H, AUP1, AVP, AXL, AZI2, BAK1, BANF1, BAX, BCAP31, BECN1, BICD1, BIN1, BIRC5, BNIP1,
BNIP3, BNIP3L, BRD2, BRD4, BSG, BST2, BTRC, BUB1, C1QA, C1QBP, CACNA1C, CADM1, CALCOCO2, CALM1, CAMLG, CANX, CARD8, CARM1, CASP8, CAV1, CBX5, CCDC85B, CCDC86, CCDC92, CCNA2,
CCNK, CCNL1, CCNT1, CCNT2, CCR2, CCR3, CCR5, CCR9, CD151, CD200R1, CD209, CD247, CD2AP, CD4, CD46, CD55, CD80, CD81, CD86, CD93, CDC25C, CDHR3, CDK1, CDK12, CDK13,
CDK5RAP3, CDK9, CEBPA, CENPA, CENPU, CEP63, CFH, CFI, CFL1, CFLAR, CGAS, CHCHD3, CHCHD6, CHD3, CHD6, CHEK2, CHMP2A, CHMP4B, CIDEB, CLDN1, CLDN6, CLDN9, CLEC1B, CLEC4A, CLEC4G,
CLEC4M, CLEC5A, COPB1, COPS6, COPS7A, COPS7B, CPSF4, CR1, CR2, CREB1, CREB3, CREB3L1, CREBBP, CRTC1, CRTC2, CRTC3, CTBP1, CTBP2, CTDNEP1, CTNNB1, CTSL, CUL1, CUL2, CUL4A, CUL5,
CUL7, CX3CL1, CX3CR1, CXADR, CXCL12, CXCR4, DAG1, DAXX, DCAF1, DDB1, DDX1, DDX11, DDX24, DDX3X, DEFA1, DEFA1B, DERL1, DERL2, DHX58, DHX9, DICER1, DLG1, DMBT1, DNAJB12, DNAJB14,
DOK2, DPP4, DRG1, DTX3L, DYNC1I2, DYNC1LI1, DYNLL1, DYNLT1, DYRK1A, E2F1, E4F1, EED, EEF1A1, EFNB2, EFNB3, EGFR, EIF1AX, EIF2AK2, EIF2AK4, EIF2S2, EIF3A, EIF3D, EIF3M, EIF4A1, EIF4A2,
EIF4E, EIF4G1, EIF4H, ELOB, ELOC, EP300, EPAS1, EPHA2, EPS15, ERCC2, ERCC3, EXOC1, F11R, FADD, FAM111A, FBLN1, FBXL2, FBXO3, FBXW11, FBXW7, FCGR2B, FDPS, FKBP8, FLT3, FMR1,
FOXK1, FURIN, FYN, G3BP1, G3BP2, GABARAPL1, GADD45GIP1, GAS6, GBF1, GNA11, GNAI1, GNB1, GNG2, GPR108, GPS2, GRB2, GTF2A2, GTF2B, GTF2E1, GTF2H1, GTF2H2, GYPA, H2AX, HAVCR1, HCFC1,
HCK, HDAC3, HERC5, HIF1A, HIPK2, HLA-A, HLA-B, HLA-C, HLA-DRA, HLA-E, HMGB1, HMOX1, HNRNPA1, HNRNPA2B1, HNRNPK, HNRNPU, HPX, HSF1, HSP90AA1, HSPA1A, HSPA1B, HSPA5, HSPA8, HSPB1, HSPD1,
HTATIP2, HTR2A, ICAM1, IDE, IFI27, IFIH1, IFIT1, IGF1R, IK, IKBKB, IKBKE, IKBKG, IL12A, IL16, IL17RA, IL2RB, IL2RG, IL6ST, IMMT, INO80, IPO5, IPO7, IQGAP1, IRAK1, IRF3,
IRF7, ISG15, ITCH, ITGA2, ITGA5, ITGAL, ITGAV, ITGB1, ITGB3, ITGB5, ITGB6, ITSN1, ITSN2, IVNS1ABP, JPT2, KARS1, KAT2A, KAT2B, KAT5, KCTD5, KDM4A, KDR, KEAP1, KHDRBS3, KIAA0319L,
KIN, KLC1, KLRC1, KLRD1, KMT2A, KPNA1, KPNA2, KPNA3, KPNA4, KPNA5, KPNA6, KPNB1, KRT18, KRT19, KRT7, KRT8, LAMP1, LAMP3, LCK, LDLR, LDLRAD3, LMBRD1, LRP1, LRP8, LTBR,
LY6E, LYN, LYSET, MAGI3, MAP3K5, MAP3K7, MAPK1, MAPK3, MAVS, MCRS1, MDFIC, MDM2, MICB, MMP1, MOG, MORC3, MOV10, MPDZ, MRC1, MRE11, MSH6, MSN, MXRA8, NBN, NBR1,
NCAM1, NCKAP1, NDUFA13, NDUFAF4, NECTIN1, NECTIN2, NECTIN4, NEDD4, NEDD4L, NEURL3, NFE2L2, NFKBIA, NFX1, NLRP1, NLRX1, NMI, NOP53, NOTCH4, NPC1, NPM1, NRP1, NRP2, NUP153, NUP214, NUP62,
NUP98, NXF1, OAS1, OGA, OGT, OPTN, PAAF1, PABPC1, PACS1, PACS2, PAIP1, PAK2, PALS1, PCBP2, PCNA, PDCD6IP, PDGFRA, PDIA4, PDZD8, PEX19, PHB1, PHB2, PI4KB, PIAS1, PIK3R1,
PIKFYVE, PILRA, PIM1, PKN2, PLA2G4C, PLAAT3, PLCG1, PLSCR1, PML, POLA1, POLR2E, PPIA, PPID, PPP1CA, PPP2R1A, PRKAA1, PRKRA, PRMT6, PSIP1, PSMA3, PSMA4, PSMA7, PSMB1, PSMB10, PSMB2,
PSMB3, PSMB4, PSMB5, PSMB6, PSMB7, PSMB8, PSMB9, PSMC3, PSME3, PTPRC, PVR, RAB11FIP4, RAB11FIP5, RAB18, RAB6A, RAB7A, RACK1, RAD23A, RAD50, RAE1, RAET1G, RAET1L, RAN, RB1, RBBP6,
RBCK1, RBL1, RBL2, RBM15, RBM15B, RBM38, RBPJ, RBX1, RCOR1, RELA, RFPL3, RHOA, RICTOR, RIGI, RIPK1, RIPK3, RNF170, RNF20, RNF216, RNF40, RNF8, RNGTT, RPS19, RPS6KA1, RPSA,
RPTOR, RRAGA, RRP1B, RSAD2, RTN3, RTRAF, RXRA, SAMHD1, SATB1, SCARB1, SCARB2, SDHB, SEL1L, SELPLG, SEPTIN6, SERINC3, SERINC5, SET, SETD2, SF3B2, SGTA, SH3KBP1, SH3RF1, SHC1, SIRT1,
SIVA1, SKP1, SKP2, SLAMF1, SLC10A1, SLC1A5, SLC20A1, SLC20A2, SLC25A4, SLC25A5, SLC25A6, SMAD3, SMARCA5, SMARCB1, SMPD1, SMU1, SMURF2, SNAPIN, SND1, SNW1, SNX5, SP1, SP100, SP110, SPEN,
SPIRE1, SPOP, SPSB2, SRC, SRCAP, SRPK1, SSRP1, STAT1, STAT2, STAT3, STAU1, STING1, STX17, SUMO1, SUMO2, SUPT16H, SUPT6H, SUV39H1, SYK, SYNCRIP, SYNGR2, TAF1, TAF4, TAF5, TANK,
TAP1, TAP2, TAPT1, TAX1BP1, TBC1D20, TBK1, TBKBP1, TBP, TDP2, TENT5C, TFRC, TICAM1, TLN1, TMEM134, TMEM250, TMEM41B, TMPRSS2, TMPRSS4, TMT1A, TNFRSF14, TNFRSF1A, TNFRSF21, TNFRSF4, TNIP2, TNPO1,
TNRC6A, TOMM70, TOP1, TP53, TP53BP1, TP73, TRAF3, TRAM1, TRIM21, TRIM22, TRIM23, TRIM25, TRIM28, TRIM5, TRIM6, TRPC4AP, TSC2, TSG101, TSPAN7, TUFM, TYRO3, UBA7, UBE2I, UBE3A, UBN1,
UBR4, UBR5, UBXN1, UCKL1, ULBP1, ULBP2, ULBP3, UNG, UPF1, USP11, USP15, USP24, USP7, VAC14, VAPA, VAPB, VDAC1, VIM, VLDLR, VPS29, VPS35, VPS39, VRK1, VRK2, WAPL,
WASF2, WDR48, WDR5, WRAP53, WWP1, WWP2, XPO1, XPO5, XRCC5, XRCC6, YIPF4, YTHDF2, YTHDF3, YWHAB, YWHAE, YWHAZ, ZBED1, ZBP1, ZC3H12A, ZC3H7B, ZDHHC20, ZDHHC8, ZDHHC9, ZFP36, ZMYND11,
ZNF502, ZNF683, ZYG11B, ZYX
